# expanded

Organism: Homo sapiens
Source: Harmonizome dataset GeneRIF Biological Term Annotations
Set type: biological term
Association: gene-biological term associations from literature-supported statements describing functions of genes
Measurement: association by literature curation

Genes (167):
FMR1, FRMD6, IGFBP3, SLC25A13, ATRX, TOR1A, TLR7, RAD21, IL27, CD8A, POLG, PKD2, FERMT1, U2AF2, EYA1, CD34, PIM1, MPZ, CD27, IL7R, C9orf72, GFAP, ITGA6, HLA-A, CTLA4,
PABPN1, FAS, CCR7, HNRNPK, GTF2H4, TYROBP, CX3CR1, DMPK, FOXL2, SLC45A3, PRPF8, CCR8, IL13, PDGFRB, CD160, NPM1, NXF1, XCL1, FADD, HSPA1A, PKD1, PTEN, CDKN1A, CCL4, MIR210,
ATXN7, FLI1, CD28, HERC6, ATXN3, FCGR3A, SLC3A1, TNFAIP3, STK11, CEBPB, HERC4, FOXP3, FCRL4, IL15, TNIP1, TCF4, IKZF2, INS, GDF15, TLR2, IL4, ITLN2, KRT15, CLTCL1, MBNL1,
SELP, CHAF1A, OGG1, HOXA1, ALK, PBX1, BACH2, NFKB1, HSPB1, HSP90AA1, LY75, HCST, TLR4, CACNA1A, ITLN1, HCRT, JPH3, HAMP, RAG1, SOS1, CYP2C9, TCF7, TRG, PRKCD, KLRK1,
CD14, RNF2, IL23R, TBP, IGF1, ATXN1, CXCL10, MYC, ATRIP, APOE, FLCN, CYP2B6, IL23A, RING1, TRB, SUMO3, HLA-C, OTC, SUMO2, CYP2C19, PDGFD, CD4, CD1D, LMNA, NR3C1,
TSHR, TP63, PDCD1, HTT, HSPH1, ATR, AR, MPL, ATXN10, THRA, KHDRBS1, ATM, HLA-DRB1, HSPB2, HTR1A, SLC25A15, ATXN8, JAK2, TLR3, PTPA, CXCR1, IL2RA, ATXN2, TRD, NCAM1,
LRAT, MRTFB, CDKN1C, SMC3, UBE2K, FXN, MID1, PTPN22, BMP2, FGF2, TAFAZZIN, KLRC2, HSPA5, ATN1, STAG2, CCR5, IL12B
